B2 bradykinin receptor binding (GO:0031713)
Rattus norvegicus, miEAA, GO Annotations indirect mature

microRNAs (1):
rno-miR-30e-5p
